Gene set: tagln
Organism: Homo sapiens
Source: Harmonizome dataset GeneRIF Biological Term Annotations
Set type: biological term
Association: gene-biological term associations from literature-supported statements describing functions of genes
Measurement: association by literature curation
transgelin. The protein encoded by this gene is a transformation and shape-change sensitive actin cross-linking/gelling protein found in fibroblasts and smooth muscle. Its expression is down-regulated in many cell lines, and this down-regulation may be an early and sensitive marker for the onset of transformation. A functional role of this protein is unclear. Two transcript variants encoding the same protein have been found for this gene. [provided by RefSeq, Jul 2008] (NCBI Entrez Gene Database, 6876)

Genes (4):
- SMAD3 (SMAD family member 3)
- TGFB1 (transforming growth factor beta 1)
- TAGLN2 (transgelin 2)
- TAGLN (transgelin)
